Organism: Sus scrofa
Source: Gene Ontology annotations
Aspect: biological process
Evidence codes: IEA electronic annotation

Genes annotated directly (1):
- MYOCD (myocardin): involved in, IEA

Further genes annotated to more specific terms (2):
DNMT1, SOD2

GO term: regulation of phenotypic switching
Any process that modulates the frequency, rate or extent of phenotypic switching.
Identifier: GO:1900239
Parent terms: is a regulation of cellular process
Regulates: regulates phenotypic switching
Child terms with annotated genes: negative regulation of phenotypic switching (1); positive regulation of phenotypic switching (1)
